Organism: Xenopus tropicalis
Source: Alliance of Genome Resources disease annotations
Evidence codes: IEA electronic annotation

Associated genes (1):
- il2rb (interleukin 2 receptor subunit beta): implicated via orthology, IEA based on IL2RB (Hsa)

Disease: immunodeficiency 63
A T cell and NK cell immunodeficiency characterized by increased numbers but impaired differentiation of NK cells, T cell abnormalities, recurrent infections, and abnormal immune pathway activation resulting in lymphoid proliferation, dermatitis, enteropathy, and hypergammaglobulinemia that has material basis in homozygous or compound heterozygous mutation in the IL2RB gene on chromosome 22q12.3.
Identifier: DOID:0111997
Synonyms: CD122 deficiency; IL2RB deficiency; IL2RB-RELATED CONDITION; IMD63; Immunodeficiency 63 with Lymphoproliferation and Autoimmunity; interleukin 2 receptor, beta, deficiency of
Parent terms: is a autosomal recessive disease; is a T cell and NK cell immunodeficiency
